galactomannan binding
Homo sapiens, Gene Ontology annotations

Binding to galactomannan.

Identifier: GO:2001072
Parent terms: is a heteropolysaccharide binding
Aspect: molecular function
Evidence codes: IDA direct assay

Genes annotated directly (1):
- SFTPD (surfactant protein D): enables, IDA PMID:35118215
